Organism: Homo sapiens
Source: Harmonizome dataset TargetScan Predicted Conserved microRNA Targets
Set type: microRNA
Association: target gene-microRNA associations predicted using conserved miRNA seed sequences
Measurement: association by computational motif search

Genes (295):
RTN4, HM13, TRAK1, RARB, CARF, FBXO42, STK17B, GNPNAT1, ADCY1, HOXC4, ACTR10, WDR26, PSIP1, SLC1A2, GABARAPL2, AGO4, SLC25A3, TSPAN18, FZD10, GNL1, TRAPPC8, EID1, PHF6, SAR1A, UBE2Q2,
ACAN, BUD13, TAFAZZIN, ZYG11B, PRKAB2, FAM171B, PAX6, GATAD2A, ESCO1, RTCB, EMSY, PAK2, NLN, DCUN1D1, FABP4, SUV39H1, ADD2, LHX2, PRELID2, CD80, FIZ1, SMG1, ZNF667, GABPB1, ADORA2A,
NFKBID, XPO1, SSR1, CDK19, SLC39A14, DLG4, RERE, PNCK, HDX, H2AX, NR2F2, PPFIA3, NUP153, CSNK1A1, MSANTD3-TMEFF1, ANAPC7, CUL3, TMEFF1, C8orf88, VSNL1, PIP4K2C, KPNA3, SPEG, TIGIT, PXDC1,
STK40, HDAC2, SALL1, MOSPD1, NAA30, LTBR, PTK2B, SORBS3, SAP130, SMAD2, SYT13, PNPLA6, ZBTB18, HSF1, ANKS4B, PPP2R2A, FGF7, PPP2CB, PAQR8, NUP50, NFIB, GRSF1, NSD2, DYNLL2, ARX,
VAMP2, TMEM62, NUDT16, PNKD, LRRC75A, DYRK2, MYO6, OSBPL8, IPMK, ARFGAP2, ARHGAP32, ARIH1, TOB1, TLE4, FAM53C, ZSWIM6, PCBP2, UBAP1, C8orf44-SGK3, PYM1, ARRB1, CALR, SGK3, GRB10, HIF1AN,
H2AZ1, SNX30, JPT1, SYN2, CD93, EIF4E, UBFD1, HAPSTR1, BCL2L2, ZFP36L1, ETV1, TCF7L1, TPSD1, MYCL, SLC35F1, ETV6, SEC62, DLD, ZNF462, SEZ6L, DMWD, PARP6, RPS6KA4, JOSD1, MTMR1,
MEPCE, GPD2, GALNT7, BLCAP, TPT1, SNX2, TP73, USP47, CASK, MAP3K1, SENP1, FAM168B, DIP2A, SELENOW, EPM2AIP1, ARMC8, PCDH9, SHISA9, SLC1A3, B3GAT1, FBXL20, RUSC1, GPR85, CHRDL1, PIK3R1,
PHC2, NDC1, CLTC, CSRNP1, HOXB5, BTG2, RIMS3, IQGAP1, VAMP8, EEF2K, RECQL5, ABCF3, SAMD5, BRPF1, TRERF1, SEPTIN6, SOX6, FBXL19, ZNF12, PLCD4, OTP, ZEB1, TFAP2A, LENG8, KIF5A,
RBPMS2, TGFA, GRIK2, EGLN2, CDK17, TRIM27, TMEM178B, FOSB, NRXN1, FBXO45, MAGI1, NCOR2, HMGXB3, S100PBP, FLT1, TXLNG, PEG10, ATXN7L3, ARHGAP35, FAM110A, MTMR6, PLAGL2, SPRY1, C6orf132, PUM2,
TMEM64, KLHL24, SEMA6A, ERCC4, CDC42SE1, VWA5B1, MTUS1, CDK9, RNF185, FBXL15, PPP1R10, RAB35, DLG3, NOS1, SCN2B, SPRY3, TMEM268, TRIM3, TNRC6B, VGLL4, GTPBP1, ERG, LYPD3, RICTOR, CHST11,
KCND1, NRK, B4GALT3, FNDC5, TWF2, RARA, ANK3, CACNA2D2, CCDC85C, KCNJ4, HSPG2, CNBP, INTS3, PRSS8, OTUD7B, TRPS1, KPNA1, MAF, RUNX1T1, ELF3, CDON, METTL8, HIC1, MPP2, WWC2,
TENM4, SMC1A, RMND5A, WWTR1, CLDN3, GSPT1, CREBZF, MAP3K2, MOBP, SOCS7, RCC2, SOX12, DRP2, ACVR2B, ASB1, RALGPS1, SCRT2, SFXN5, AAK1, MTUS2

Gene set: hsa-miR-455-3p
Link: http://www.targetscan.org/cgi-bin/targetscan/vert_70/targetscan.cgi?mirg=hsa-miR-455-3p
